# negative regulation of type II interferon-mediated signaling pathway

Organism: Canis lupus familiaris
Source: Gene Ontology annotations
Aspect: biological process
Evidence codes: IBA biological aspect of ancestor; IEA electronic annotation

Any process that decreases the rate, frequency or extent of an interferon-gamma-mediated signaling pathway.

Genes annotated directly (2):
- OTOP1 (otopetrin 1): involved in, IEA
- PARP14 (poly(ADP-ribose) polymerase family member 14): involved in, IBA; IEA

Identifier: GO:0060336
Synonyms: negative regulation of immune interferon-mediated signaling pathway; negative regulation of interferon-gamma-mediated signalling pathway
Parent terms: is a negative regulation of cytokine-mediated signaling pathway; is a negative regulation of response to type II interferon; is a regulation of type II interferon-mediated signaling pathway
Regulates: negatively regulates type II interferon-mediated signaling pathway
